Compound: PD092570
Species: Homo sapiens
Database: Probes & Drugs

Targets (4):
- ADRA1A (adrenoceptor alpha 1A): biochemical pActivity 7.04
- ADRA1B (adrenoceptor alpha 1B): biochemical pActivity 6.5
- ADRA1D (adrenoceptor alpha 1D): biochemical pActivity 7.37
- DRD2 (dopamine receptor D2): biochemical pActivity 6.3
